# O-Phospho-L-tyrosine

Organism: Homo sapiens
Source: DSigDB
Evidence: text mining of abstracts

Genes named with it (53):
- ABCA1 (ATP binding cassette subfamily A member 1): PMID 20491635, 20154139, 24473749, 20232304, 23415435, 20377744
- ACP1 (acid phosphatase 1): PMID 21055952, 23707412, 21871460, 21894374, 20055703, 21094165
- ADIPOR1 (adiponectin receptor 1): PMID 21562756, 24324732, 23762377, 23300647, 21820685, 22989629
- APBB1 (amyloid beta precursor protein binding family B member 1): PMID 21878794, 20674096, 23315337, 24619425, 24056087
- APP (amyloid beta precursor protein): PMID 22355143, 24751555, 24751555, 23315337, 24619425, 20531236
- APPL1 (adaptor protein, phosphotyrosine interacting with PH domain and leucine zipper 1): PMID 21236345, 21562756, 20814572, 20814572, 24763056, 24763056
- ARSH (arylsulfatase family member H): PMID 21952757, 20944243, 20574521, 24771713, 24910098, 20075861
- ATP8A2 (ATPase phospholipid transporting 8A2): PMID 23830822, 20553964, 20481436, 23500017, 22753892, 23637779
- AURKB (aurora kinase B): PMID 22889906, 23266087, 21787419, 23485197, 22453964, 21548880
- CBFA2T2 (CBFA2/RUNX1 partner transcriptional co-repressor 2): PMID 22783951, 22286768, 23211529, 21486047, 22988110, 23258536
- COX8C (cytochrome c oxidase subunit 8C): PMID 21701493, 20205869, 23296072, 23296072, 21827380, 20145200
- CTTN (cortactin): PMID 20971703, 20861316, 23097045, 23023326, 22761768
- DDR2 (discoidin domain receptor tyrosine kinase 2): PMID 24307687, 22155787, 20482378, 23546533, 20432069, 20432069
- DUSP8 (dual specificity phosphatase 8): PMID 23190643, 24531476, 23237049, 24206177, 24709168, 20377744
- EGF (epidermal growth factor): PMID 21196281, 22034878, 20504764, 20504764, 23846654, 21884975
- EGFR (epidermal growth factor receptor): PMID 19915609, 23266087, 22034878, 20432069, 20432483, 23624904
- EPHB2 (EPH receptor B2): PMID 20207996, 23980151, 24709168, 20347885, 21499306, 22235335
- ERBB2 (erb-b2 receptor tyrosine kinase 2): PMID 21884975, 23698773, 20589763, 20473902, 24133121, 22973453
- FN1 (fibronectin 1): PMID 21228382, 23546533, 24006257, 20957364, 19703596, 22873355
- GPSM3 (G protein signaling modulator 3): PMID 19686773, 19686773, 21234523, 21234523, 23548639
- IL2 (interleukin 2): PMID 21722762, 21722762, 24473749, 24298013, 20377744
- IL3 (interleukin 3): PMID 20357770, 23977103, 20205869, 21980433, 22669948, 21880948
- IL6 (interleukin 6): PMID 20370683, 20370683, 21609022, 20534755, 21252690, 21828345
- ING1 (inhibitor of growth family member 1): PMID 21562756, 24763056, 24324732, 24780611, 20665729, 21835890
- INS (insulin): PMID 20627867, 20207996, 22974441, 24865376, 22442443, 20943205
- INSR (insulin receptor): PMID 21626103, 24377914, 20049867, 22461510, 20226764, 20101100
- IRS4 (insulin receptor substrate 4): PMID 20943205, 21252690, 22663897, 21602124, 21602124, 22340657
- JAK2 (Janus kinase 2): PMID 21980433, 19996410, 19996410, 22307624, 22669948, 22821478
- KDR (kinase insert domain receptor): PMID 22759068, 21751212, 21751212, 21131553, 20498643, 20084057
- KIT (KIT proto-oncogene, receptor tyrosine kinase): PMID 22140097, 20205869, 24465823, 23637779, 23637779, 24284075
- MAPK3 (mitogen-activated protein kinase 3): PMID 24248375, 20232304, 20461251, 23701117, 23105007, 21454500
- MET (MET proto-oncogene, receptor tyrosine kinase): PMID 21163258, 21609022, 20976048, 21132014, 22461510, 22241959
- PHETA1 (PH domain containing endocytic trafficking adaptor 1): PMID 23296726, 22699506, 19686773, 24211327, 23296072, 22911368
- PNPLA3 (patatin like domain 3, 1-acylglycerol-3-phosphate O-acyltransferase): PMID 21562756, 24324732, 24780611, 21835890, 21602124, 24047115
- POLD4 (DNA polymerase delta 4, accessory subunit): PMID 21454500, 20347885, 20615195, 20955590, 24308939
- POTEF (POTE ankyrin domain family member F): PMID 20537759, 24266765, 21205005, 24465823, 22873355, 20798394
- PPARG (peroxisome proliferator activated receptor gamma): PMID 21131553, 23350355, 20084057, 20067773, 21676868, 23695548
- PPP1R2 (protein phosphatase 1 regulatory inhibitor subunit 2): PMID 22889906, 21605684, 23190643, 24531476, 23838530, 21073417
- PRDX2 (peroxiredoxin 2): PMID 24166973, 24166973, 21300149, 23013020, 23988350, 24095926
- PRRT2 (proline rich transmembrane protein 2): PMID 22453964, 23134684, 21073417, 21835890, 23564461, 24260357
- PTBP2 (polypyrimidine tract binding protein 2): PMID 23542181, 24789824, 20075861, 21840311, 23134684, 21236345
- PTK2 (protein tyrosine kinase 2): PMID 21940449, 23401167, 21725358, 23626821, 22461510, 22287273
- PTK2B (protein tyrosine kinase 2 beta): PMID 22699506, 23401167, 21827380, 23322008, 24070612, 21285318
- PTPN1 (protein tyrosine phosphatase non-receptor type 1): PMID 24394563, 24394563, 23970698, 20456369, 20504764, 22645761
- PTPRU (protein tyrosine phosphatase receptor type U): PMID 21055952, 21871460, 20055703, 21094165, 22052725, 23333221
- PXDN (peroxidasin): PMID 21205005, 23980151, 21890632, 23105007, 23626821, 24095926
- SGSM3 (small G protein signaling modulator 3): PMID 23213447, 23237049, 24206177, 20347885, 22609512
- SOCS2 (suppressor of cytokine signaling 2): PMID 19686773, 21980433, 21234523, 23548639, 23548639
- SRC (SRC proto-oncogene, non-receptor tyrosine kinase): PMID 20032052, 24248375, 23701117, 22307624, 21725358, 22057045
- STAT1 (signal transducer and activator of transcription 1): PMID 24058788, 21880948, 21486047, 20807764, 24569879, 24470978
- STAT3 (signal transducer and activator of transcription 3): PMID 21618433, 21618433, 22487216, 23651330, 23651330, 23977103
- TNF (tumor necrosis factor): PMID 20534755, 22133278, 20145200, 24291170, 20226764, 20226764
- TOLLIP (toll interacting protein): PMID 22286768, 23415435, 20661443, 20568816, 23695548, 21285318
